# histone H3K36 dimethyltransferase activity

Organism: Gallus gallus
Source: Gene Ontology annotations
Aspect: molecular function
Evidence codes: IBA biological aspect of ancestor; IEA electronic annotation

Catalysis of the reaction: L-lysyl36-[histone H3] + 2 S-adenosyl-L-methionine = 2 H+ + N6,N6-dimethyl-L-lysyl36-[histone H3] + 2 S-adenosyl-L-homocysteine. This reaction is the successive addition of two methyl groups to the lysine residue at position 36 of histone H3, producing histone H3K36me2.

Genes annotated directly (3):
- NSD1 (nuclear receptor binding SET domain protein 1): enables, IEA
- WHSC1 (Wolf-Hirschhorn syndrome candidate 1): enables, IEA
- SMYD3 (SET and MYND domain containing 3): enables, IBA; IEA

Identifier: GO:0140954
Synonyms: histone H3K36 dimethylase activity; histone H3K36 mono/dimethylase activity; histone lysine N-dimethyltransferase activity (H3-K36 specific)
Parent terms: is a histone H3K36 methyltransferase activity
